Organism: Homo sapiens
Source: KEA3, mentha library
Content: binding partners from mentha

Interacting proteins (99):
AFDN, AGAP1, ANKRD34A, APP, APPBP2, ATRIP, BAG6, BRCA1, CAMSAP2, CBY1, CCNI, CCNK, CCNY, CCNYL1, CDC25B, CDK17, CDK18, CDK2, CDK5, CDK5R1, CDK8, CGN, CILK1, CSNK2A1, CSNK2A2,
CSNK2B, DCLK1, DENND1A, DENND4C, DEPDC1B, EDC3, EIF4E2, FAM110A, FAM110B, FAM53C, FBXO8, GAB2, GIGYF1, GTF2F1, HDAC4, ISG20L2, KCTD3, KIF13B, KIF1C, KRT10-AS1, KSR1, LIMA1, LMNA, LRFN1, MAGI1,
MAP3K21, MAPKAP1, MAST3, MCMBP, MELK, MIF4GD, NADK, NF1, NUP54, PHLDB2, PKM, PLEKHA5, PLEKHA7, PPM1H, PPP2CB, PPP2R2A, PPP2R2D, PTS, RAB3IP, RASAL2, RTKN, S100A10, SCLT1, SEC23A, SEC24D,
SH3BP4, SH3KBP1, SH3PXD2A, SIPA1L1, SNX27, SPDYA, SRGAP2, SRSF12, SYDE1, TBC1D25, TESK2, TIAM1, UAP1, USP21, XPO1, YWHAB, YWHAE, YWHAG, YWHAH, YWHAQ, YWHAZ, ZBTB14, ZBTB21, ZNF638

Kinase: CDK16 (cyclin dependent kinase 16)
